Organism: Schizosaccharomyces pombe
Source: PomBase single-locus phenotype annotations

Genes whose perturbation gives this phenotype (1):
- cdc42 (Rho family GTPase Cdc42): cdc42-mCherry-SW (fusion_or_chimera, Not assayed or wild type, microscopy) PMID:41855172

Phenotype: FYPO:0010059
Identifier: FYPO:0010059
